Organism: Homo sapiens
Source: TransmiR v3, ChIP-seq

Level 1: binding at a predicted promoter (130):
hsa-let-7a-1, hsa-let-7d, hsa-let-7f-1, hsa-mir-101-2, hsa-mir-10396a, hsa-mir-10398, hsa-mir-103a-2, hsa-mir-10401, hsa-mir-107, hsa-mir-11401, hsa-mir-1185-1, hsa-mir-1185-2, hsa-mir-1199, hsa-mir-1208, hsa-mir-12136, hsa-mir-1227, hsa-mir-1234, hsa-mir-1250, hsa-mir-1258, hsa-mir-1271, hsa-mir-1284, hsa-mir-1301, hsa-mir-1302-10, hsa-mir-1302-3, hsa-mir-146b,
hsa-mir-153-1, hsa-mir-153-2, hsa-mir-1538, hsa-mir-196a-1, hsa-mir-21, hsa-mir-2467, hsa-mir-26a-1, hsa-mir-3064, hsa-mir-3145, hsa-mir-3148, hsa-mir-3150b, hsa-mir-3180-4, hsa-mir-3184, hsa-mir-3200, hsa-mir-335, hsa-mir-338, hsa-mir-340, hsa-mir-3622b, hsa-mir-3648-1, hsa-mir-3648-2, hsa-mir-3661, hsa-mir-3675, hsa-mir-3680-2, hsa-mir-371b, hsa-mir-381,
hsa-mir-3921, hsa-mir-3927, hsa-mir-3928, hsa-mir-422a, hsa-mir-4285, hsa-mir-4437, hsa-mir-4440, hsa-mir-4441, hsa-mir-4488, hsa-mir-4503, hsa-mir-4505, hsa-mir-4521, hsa-mir-4522, hsa-mir-4526, hsa-mir-455, hsa-mir-4633, hsa-mir-4638, hsa-mir-4660, hsa-mir-4672, hsa-mir-4678, hsa-mir-4696, hsa-mir-4706, hsa-mir-4709, hsa-mir-4716, hsa-mir-4746,
hsa-mir-4751, hsa-mir-4757, hsa-mir-4779, hsa-mir-4793, hsa-mir-486-1, hsa-mir-487b, hsa-mir-5004, hsa-mir-5047, hsa-mir-5093, hsa-mir-5187, hsa-mir-5190, hsa-mir-539, hsa-mir-544a, hsa-mir-548aw, hsa-mir-548s, hsa-mir-564, hsa-mir-5692c-2, hsa-mir-5693, hsa-mir-5696, hsa-mir-5703, hsa-mir-5704, hsa-mir-5707, hsa-mir-5708, hsa-mir-595, hsa-mir-6080,
hsa-mir-612, hsa-mir-626, hsa-mir-628, hsa-mir-6505, hsa-mir-655, hsa-mir-657, hsa-mir-661, hsa-mir-6724-1, hsa-mir-6728, hsa-mir-6737, hsa-mir-6744, hsa-mir-6752, hsa-mir-6753, hsa-mir-6772, hsa-mir-6775, hsa-mir-6784, hsa-mir-6787, hsa-mir-6789, hsa-mir-6806, hsa-mir-6835, hsa-mir-6859-2, hsa-mir-7-3, hsa-mir-7161, hsa-mir-760, hsa-mir-8075,
hsa-mir-8089, hsa-mir-885, hsa-mir-889, hsa-mir-9-3, hsa-mir-9986

Level 2: binding at a promoter supported by high-throughput data (147):
hsa-mir-1226, hsa-mir-1236, hsa-mir-1253, hsa-mir-1273c, hsa-mir-1278, hsa-mir-1287, hsa-mir-1288, hsa-mir-1289-1, hsa-mir-1296, hsa-mir-1303, hsa-mir-1306, hsa-mir-1307, hsa-mir-1322, hsa-mir-1908, hsa-mir-1914, hsa-mir-2277, hsa-mir-2909, hsa-mir-30b, hsa-mir-30d, hsa-mir-3115, hsa-mir-3121, hsa-mir-3128, hsa-mir-3130-2, hsa-mir-3146, hsa-mir-3150a,
hsa-mir-3157, hsa-mir-3177, hsa-mir-3192, hsa-mir-3193, hsa-mir-320a, hsa-mir-324, hsa-mir-33a, hsa-mir-33b, hsa-mir-3607, hsa-mir-3611, hsa-mir-3618, hsa-mir-3651, hsa-mir-3662, hsa-mir-3677, hsa-mir-3680-1, hsa-mir-3684, hsa-mir-375, hsa-mir-3912, hsa-mir-3942, hsa-mir-423, hsa-mir-4434, hsa-mir-4438, hsa-mir-4448, hsa-mir-4449, hsa-mir-4451,
hsa-mir-4470, hsa-mir-4485, hsa-mir-4506, hsa-mir-4511, hsa-mir-4512, hsa-mir-4515, hsa-mir-4519, hsa-mir-4523, hsa-mir-4639, hsa-mir-4642, hsa-mir-4644, hsa-mir-4646, hsa-mir-4651, hsa-mir-4657, hsa-mir-4663, hsa-mir-4707, hsa-mir-4720, hsa-mir-4721, hsa-mir-4723, hsa-mir-4727, hsa-mir-4744, hsa-mir-4756, hsa-mir-4771-2, hsa-mir-4774, hsa-mir-4782,
hsa-mir-4786, hsa-mir-4804, hsa-mir-499a, hsa-mir-5000, hsa-mir-5001, hsa-mir-5006, hsa-mir-5009, hsa-mir-5089, hsa-mir-5091, hsa-mir-5094, hsa-mir-544b, hsa-mir-548a-3, hsa-mir-548ar, hsa-mir-548o-2, hsa-mir-550a-2, hsa-mir-558, hsa-mir-5591, hsa-mir-562, hsa-mir-5697, hsa-mir-578, hsa-mir-579, hsa-mir-580, hsa-mir-586, hsa-mir-591, hsa-mir-6070,
hsa-mir-6084, hsa-mir-6125, hsa-mir-625, hsa-mir-630, hsa-mir-636, hsa-mir-640, hsa-mir-644a, hsa-mir-647, hsa-mir-6511b-2, hsa-mir-6512, hsa-mir-6514, hsa-mir-6516, hsa-mir-6759, hsa-mir-6766, hsa-mir-6777, hsa-mir-6780a, hsa-mir-6781, hsa-mir-6802, hsa-mir-6803, hsa-mir-6804, hsa-mir-6805, hsa-mir-6809, hsa-mir-6812, hsa-mir-6824, hsa-mir-6827,
hsa-mir-6832, hsa-mir-6843, hsa-mir-6844, hsa-mir-6848, hsa-mir-6849, hsa-mir-6852, hsa-mir-6853, hsa-mir-6854, hsa-mir-6859-3, hsa-mir-6862-1, hsa-mir-6862-2, hsa-mir-6869, hsa-mir-6877, hsa-mir-6878, hsa-mir-6884, hsa-mir-7110, hsa-mir-7111, hsa-mir-762, hsa-mir-877, hsa-mir-933, hsa-mir-939, hsa-mir-940

Transcription factor: ZNF331 (zinc finger protein 331)
